GO term: cocaine binding
Species: Macaca mulatta
Database: Gene Ontology annotations
Description: Binding to cocaine (2-beta-carbomethoxy-3-beta-benzoxytropane), an alkaloid obtained from dried leaves of the South American shrub Erythroxylon coca or by chemical synthesis.
Identifier: GO:0019811
Parent terms: is a cation binding; is a heterocyclic compound binding
Aspect: molecular function
Evidence codes: IEA electronic annotation

Genes annotated directly (1):
- CD300E (CD300e molecule): enables, IEA
